Organism: Mus musculus
Source: Alliance of Genome Resources curated wild-type expression
Aspect: anatomical structure

Genes expressed here (1):
- Adam12 (ADAM metallopeptidase domain 12): (TS23, RNA in situ) PMID:21267068

Structure: jejunum vascular element
Identifier: EMAPA:18669
Parent terms: is a small intestine vascular element; part of jejunum
